TG(18:0/20:3n6/18:2(9Z,12Z))
Homo sapiens, Harmonizome dataset HMDB Metabolites of Enzymes

Link: http://www.hmdb.ca/metabolites/HMDB45166
Set type: metabolite
Association: protein-metabolite associations by manual literature curation
Measurement: association by literature curation

Genes (34):
MOGAT2, PNPLA4, PNPLA3, DGAT1, MOGAT3, CPT1B, CPT1A, LIPA, CD36, P4HB, SLC27A1, PLB1, APOA1, MOGAT1, LIPC, APOC3, LIPF, PNLIPRP2, CES1, PNLIP, MGLL, APOB, APOA5, CPT2, APOE,
CEL, LIPG, MTTP, CETP, PNLIPRP1, DGAT2, LIPE, LPL, APOA4
